Disease: malignant pleural mesothelioma
Species: Homo sapiens
Database: Alliance of Genome Resources disease annotations
Description: A pleural cancer that has material basis in mesothelium cells.
Identifier: DOID:7474
Synonyms: malignant mesothelioma of pleura
Parent terms: is a respiratory system cancer; is a malignant mesothelioma; is a pleural cancer
Evidence codes: IAGP association of genotype and phenotype; IEA electronic annotation; IEP expression pattern; IMP mutant phenotype

Associated genes (18):
- BAP1 (BRCA1 associated deubiquitinase 1): marker, IEP PMID:27422796
- CHRNA7 (cholinergic receptor nicotinic alpha 7 subunit): implicated, IMP PMID:18722110
- EMX2 (empty spiracles homeobox 2): marker, IEP PMID:25023662
- EZH2 (enhancer of zeste 2 polycomb repressive complex 2 subunit): marker, IEP PMID:22028491
- FMR1 (fragile X messenger ribonucleoprotein 1): implicated via orthology, IEA based on Fmr1 (Dme)
- FXR1 (FMR1 autosomal homolog 1): implicated via orthology, IEA based on Fmr1 (Dme)
- FXR2 (FMR1 autosomal homolog 2): implicated via orthology, IEA based on Fmr1 (Dme)
- IL7R (interleukin 7 receptor): marker, IEP PMID:26155428
- KDM6A (lysine demethylase 6A): marker, IEP PMID:28197626
- MIR192 (microRNA 192): marker, IEP PMID:26125439
- MIR193A (microRNA 193a): marker, IEP PMID:26125439
- MIR200B (microRNA 200b): marker, IEP PMID:26125439
- MLH1 (mutL homolog 1): marker, IEP PMID:23810210
- NCOA2 (nuclear receptor coactivator 2): marker, IEP PMID:22011668
- NF2 (NF2, moesin-ezrin-radixin like (MERLIN) tumor suppressor): implicated, IAGP PMID:26928227; IAGP PMID:26493618 | marker, IEP PMID:27378628
- SETD2 (SET domain containing 2, histone lysine methyltransferase): implicated, IAGP PMID:26928227 | marker, IEP PMID:33691361
- SLC7A5 (solute carrier family 7 member 5): marker, IEP PMID:24912849; IEP PMID:22199264
- SMO (smoothened, frizzled class receptor): implicated, IAGP PMID:33209614 | marker, IEP PMID:23379358
